Organism: Homo sapiens
Source: Human Phenotype Ontology gene annotations

Genes with this phenotype in their diseases (106):
- AARS2 (alanyl-tRNA synthetase 2, mitochondrial): leukoencephalopathy, progressive, with ovarian failure (OMIM:615889, 2/6)
- ADNP (activity dependent neuroprotector homeobox): ADNP-related multiple congenital anomalies - intellectual disability - autism spectrum disorder (OMIM:615873, 1/10)
- AHI1 (Abelson helper integration site 1): Joubert syndrome 3 (OMIM:608629, 1/4)
- ALDH3A2 (aldehyde dehydrogenase 3 family member A2): Sjögren-Larsson syndrome (ORPHA:816, very rare)
- ALDH6A1 (aldehyde dehydrogenase 6 family member A1): methylmalonate semialdehyde dehydrogenase deficiency (OMIM:614105, 1/1)
- ALG2 (ALG2 alpha-1,3/1,6-mannosyltransferase): ALG2-CDG (ORPHA:79326, occasional)
- ASPM (assembly factor for spindle microtubules): microcephaly 5, primary, autosomal recessive (OMIM:608716, 1/1)
- ASXL3 (ASXL transcriptional regulator 3): Bainbridge-Ropers syndrome (OMIM:615485, 1/1)
- ATP6AP2 (ATPase H+ transporting accessory protein 2): X-linked parkinsonism-spasticity syndrome (ORPHA:363654, occasional)
- BICD2 (BICD cargo adaptor 2): spinal muscular atrophy, lower extremity-predominant, 2b, prenatal onset, autosomal dominant (OMIM:618291, 1/2)
- CCDC174 (coiled-coil domain containing 174): severe hypotonia-psychomotor developmental delay-strabismus-cardiac septal defect syndrome (OMIM:616816)
- CLCN3 (Cl-/H+ antiporter 3): neurodevelopmental disorder with seizures and brain abnormalities (OMIM:619517, 2/2)
- CLTC (clathrin heavy chain): intellectual developmental disorder, autosomal dominant 56 (OMIM:617854, 1/12)
- COASY (Coenzyme A synthase): pontocerebellar hypoplasia, type 12 (OMIM:618266, 1/4)
- COG1 (component of oligomeric golgi complex 1): COG1-congenital disorder of glycosylation (OMIM:611209, 1/2)
- COG5 (component of oligomeric golgi complex 5): COG5-CDG (ORPHA:263487, occasional)
- CSPP1 (centrosome and spindle pole associated protein 1): Joubert syndrome with Jeune asphyxiating thoracic dystrophy (ORPHA:397715, occasional)
- CUX1 (cut like homeobox 1): global developmental delay with or without impaired intellectual development (OMIM:618330, 1/9)
- D2HGDH (D-2-hydroxyglutarate dehydrogenase): D-2-hydroxyglutaric aciduria 1 (OMIM:600721)
- DCX (doublecortin): Lissencephaly type 1 due to doublecortin gene mutation (ORPHA:2148, occasional)
- DOCK6 (dedicator of cytokinesis 6): Adams-Oliver syndrome 2 (OMIM:614219, 1/2)
- DTYMK (deoxythymidylate kinase): neurodegeneration, childhood-onset, with progressive microcephaly (OMIM:619847, 1/2)
- EBF3 (EBF transcription factor 3): Distal deletion 10q syndrome (ORPHA:96148, occasional)
- EIF2B5 (eukaryotic translation initiation factor 2B subunit epsilon): leukoencephalopathy with vanishing white matter 5 (OMIM:620315, 1/4)
- EML1 (EMAP like 1): band heterotopia of brain (OMIM:600348, 1/1)
- ESAM (endothelial cell adhesion molecule): neurodevelopmental disorder with intracranial hemorrhage, seizures, and spasticity (OMIM:620371, 13/13)
- EZH2 (enhancer of zeste 2 polycomb repressive complex 2 subunit): Weaver syndrome (OMIM:277590)
- FBXW11 (F-box and WD repeat domain containing 11): neurodevelopmental, jaw, eye, and digital syndrome (OMIM:618914, 2/5)
- GAN (gigaxonin): giant axonal neuropathy 1 (OMIM:256850, 1/1)
- GCDH (glutaryl-CoA dehydrogenase): glutaryl-CoA dehydrogenase deficiency (OMIM:231670)
- GFM2 (GTP dependent ribosome recycling factor mitochondrial GFM2): Combined oxidative phosphorylation defect type 39 (ORPHA:565624, occasional)
- GLUL (glutamate-ammonia ligase): congenital brain dysgenesis due to glutamine synthetase deficiency (OMIM:610015, 1/2)
- GRIN1 (glutamate ionotropic receptor NMDA type subunit 1): Bilateral generalized polymicrogyria (ORPHA:208447, occasional)
- GRN (granulin precursor): GRN-related frontotemporal lobar degeneration with Tdp43 inclusions (OMIM:607485)
- GTF3C3 (general transcription factor IIIC subunit 3): neurodevelopmental disorder with dysmorphic facies, brain anomalies, and seizures (OMIM:621201, 2/2)
- HS6ST2 (heparan sulfate 6-O-sulfotransferase 2): Paganini-Miozzo syndrome (OMIM:301025, 2/2)
- IFT56 (intraflagellar transport 56): biliary, renal, neurologic, and skeletal syndrome (OMIM:619534, 1/6)
- KCNJ6 (potassium inwardly rectifying channel subfamily J member 6): Keppen-Lubinsky syndrome (OMIM:614098, 2/3)
- KCTD1 (potassium channel tetramerization domain containing 1): scalp-ear-nipple syndrome (OMIM:181270, 1/17)
- KDM2B (lysine demethylase 2B): neurodevelopmental disorder with congenital cardiac defects and variable renal and ocular abnormalities (OMIM:621474, 1/4)
- KDM6A (lysine demethylase 6A): Kabuki syndrome 1 (OMIM:147920, 1/1)
- KIAA0586 (KIAA0586): Joubert syndrome with Jeune asphyxiating thoracic dystrophy (ORPHA:397715, occasional)
- KIAA0753 (KIAA0753): short-rib thoracic dysplasia 21 without polydactyly (OMIM:619479, 2/4)
- KIDINS220 (kinase D interacting substrate 220): spastic paraplegia, intellectual disability, nystagmus, and obesity (OMIM:617296, 3/3)
- KLHL15 (kelch like family member 15): intellectual developmental disorder, X-linked 103 (OMIM:300982, 1/1)
- KMT2D (lysine methyltransferase 2D): Kabuki syndrome 1 (OMIM:147920, 1/1)
- LARGE1 (LARGE xylosyl- and glucuronyltransferase 1): muscular dystrophy-dystroglycanopathy (congenital with brain and eye anomalies), type A6 (OMIM:613154, 1/2)
- LIPT2 (lipoyl(octanoyl) transferase 2): encephalopathy, neonatal severe, with lactic acidosis and brain abnormalities (OMIM:617668, 2/3)
- LONP1 (lon peptidase 1, mitochondrial): Pyruvate dehydrogenase E1-alpha deficiency (ORPHA:79243, frequent)
- MAPKAPK5 (MAPK activated protein kinase 5): neurocardiofaciodigital syndrome (OMIM:619869, 1/3)
- MDGA2 (MAM domain containing glycosylphosphatidylinositol anchor 2): developmental and epileptic encephalopathy 122 (OMIM:621608, 1/7)
- MED25 (mediator complex subunit 25): Basel-Vanagaite-Smirin-Yosef syndrome (ORPHA:464738, occasional)
- MEF2C (myocyte enhancer factor 2C): neurodevelopmental disorder with hypotonia, stereotypic hand movements, and impaired language (OMIM:613443, 1/6)
- MTHFS (methenyltetrahydrofolate synthetase): neurodevelopmental disorder with microcephaly, epilepsy, and hypomyelination (OMIM:618367, 1/2)
- NAA80 (N-alpha-acetyltransferase 80, NatH catalytic subunit): auroneurodental syndrome (OMIM:620830, 1/1)
- NDUFB11 (NADH:ubiquinone oxidoreductase subunit B11): linear skin defects with multiple congenital anomalies 3 (OMIM:300952, 1/2)
- NEK1 (NIMA related kinase 1): short-rib thoracic dysplasia 6 with or without polydactyly (OMIM:263520, occasional)
- NFIX (nuclear factor I X): Malan overgrowth syndrome (ORPHA:420179, occasional)
- NOTCH3 (notch receptor 3): autosomal recessive cerebral arteriopathy with subcortical infarcts and leukoencephalopathy 1 (OMIM:621295, 3/3)
- NSD1 (nuclear receptor binding SET domain protein 1): Sotos syndrome (OMIM:117550, 1/1)
- ODC1 (ornithine decarboxylase 1): Global developmental delay-alopecia-macrocephaly-facial dysmorphism-structural brain anomalies syndrome (ORPHA:544488, occasional)
- PDHA1 (pyruvate dehydrogenase E1 subunit alpha 1): Pyruvate dehydrogenase E1-alpha deficiency (ORPHA:79243, frequent)
- PGAP3 (post-GPI attachment to proteins phospholipase 3): hyperphosphatasia with impaired intellectual development syndrome 4 (OMIM:615716, 1/5)
- PIGA (phosphatidylinositol glycan anchor biosynthesis class A): multiple congenital anomalies-hypotonia-seizures syndrome 2 (OMIM:300868, 1/2)
- PPP2R5D (protein phosphatase 2 regulatory subunit B'delta): Houge-Janssens syndrome type 1 (ORPHA:457279, occasional)
- PSAT1 (phosphoserine aminotransferase 1): Phosphoserine aminotransferase deficiency, infantile/juvenile form (ORPHA:284417, occasional)
- PTPMT1 (protein tyrosine phosphatase mitochondrial 1): neurodevelopmental disorder with ataxia and brain abnormalities (OMIM:621199, 2/5)
- PTPN23 (protein tyrosine phosphatase non-receptor type 23): neurodevelopmental disorder and structural brain anomalies with or without seizures and spasticity (OMIM:618890, 1/1)
- PUS3 (pseudouridine synthase 3): Severe growth deficiency-strabismus-extensive dermal melanocytosis-intellectual disability syndrome (ORPHA:488627, occasional)
- RAB3GAP1 (RAB3 GTPase activating protein catalytic subunit 1): Martsolf Syndrome 2 (OMIM:619420, 1/1)
- RAC1 (Rac family small GTPase 1): intellectual developmental disorder, autosomal dominant 48 (OMIM:617751, 2/6)
- RBMX (RNA binding motif protein X-linked): Severe X-linked intellectual disability, Gustavson type (ORPHA:3078, occasional)
- RNU4ATAC (RNA, U4atac small nuclear): microcephalic osteodysplastic primordial dwarfism type I (OMIM:210710, 1/10)
- RNU6ATAC (RNA, U6atac small nuclear): Mendez-Johnson immunoneurologic syndrome (OMIM:621585, 1/1)
- RNU7-1 (RNA, U7 small nuclear 1): Aicardi-Goutieres syndrome 9 (OMIM:619487, 1/16)
- SATB1 (SATB homeobox 1): KOHLSCHUTTER-TONZ SYNDROME-LIKE (OMIM:619229, 2/25)
- SLC35A2 (solute carrier family 35 member A2): SLC35A2-CDG (ORPHA:356961, very rare); SLC35A2-congenital disorder of glycosylation (OMIM:300896, 1/4)
- SMAD2 (SMAD family member 2): congenital heart defects, multiple types, 8, with or without heterotaxy (OMIM:619657, 1/1)
- SMG9 (SMG9 nonsense mediated mRNA decay factor): NEURODEVELOPMENTAL DISORDER WITH INTENTION TREMOR, PYRAMIDAL SIGNS, DYSPRAXIA, AND OCULAR ANOMALIES (OMIM:619995, 1/5)
- SNAPIN (SNAP associated protein): neurodevelopmental disorder with structural brain abnormalities and craniofacial abnormalities (OMIM:621393, 1/1)
- SNRPN (small nuclear ribonucleoprotein polypeptide N): Prader-Willi syndrome due to translocation (ORPHA:177907, occasional)
- SON (SON DNA and RNA binding protein): ZTTK syndrome (ORPHA:500150, occasional)
- SPG11 (SPG11 vesicle trafficking associated, spatacsin): Autosomal recessive spastic paraplegia type 11 (ORPHA:2822, frequent)
- SPRED2 (sprouty related EVH1 domain containing 2): Noonan syndrome 14 (OMIM:619745, 1/4)
- SRPK3 (SRSF protein kinase 3): intellectual developmental disorder, X-linked 114 (OMIM:301134, 4/5)
- TAF8 (TATA-box binding protein associated factor 8): neurodevelopmental disorder with severe motor impairment, absent language, cerebral hypomyelination, and brain atrophy (OMIM:619972, 1/1)
- TAOK1 (TAO kinase 1): developmental delay with or without intellectual impairment or behavioral abnormalities (OMIM:619575, 1/20)
- TMEM147 (transmembrane protein 147): neurodevelopmental disorder with facial dysmorphism, absent language, and pseudo-pelger-huet anomaly (OMIM:620075, 3/18)
- TMEM63B (transmembrane protein 63B): developmental and epileptic encephalopathy 118 (OMIM:621250, 3/3)
- TNFRSF11A (TNF receptor superfamily member 11a): autosomal recessive osteopetrosis 7 (OMIM:612301, 1/8)
- TREM2 (triggering receptor expressed on myeloid cells 2): polycystic lipomembranous osteodysplasia with sclerosing leukoencephalopathy 1 (OMIM:221770, 1/1)
- TTC5 (tetratricopeptide repeat domain 5): neurodevelopmental disorder with cerebral atrophy and variable facial dysmorphism (OMIM:619244, 7/8)
- TUBB2B (tubulin beta 2B class IIb): Polymicrogyria due to TUBB2B mutation (ORPHA:300573, occasional)
- TUBB3 (tubulin beta 3 class III): Cortical dysgenesis with pontocerebellar hypoplasia due to TUBB3 mutation (ORPHA:300570, occasional)
- TYROBP (transmembrane immune signaling adaptor TYROBP): polycystic lipomembranous osteodysplasia with sclerosing leukoencephalopathy 1 (OMIM:221770, 1/1)
- USP18 (ubiquitin specific peptidase 18): pseudo-TORCH syndrome 2 (OMIM:617397, 1/1)
- VPS13A (vacuolar protein sorting 13 homolog A): Choreoacanthocytosis (ORPHA:2388, frequent); VPS13A-related neurodegenerative disease (OMIM:200150, 2/2)
- VPS51 (VPS51 subunit of GARP complex): pontocerebellar hypoplasia, type 13 (OMIM:618606)
- VRK1 (VRK serine/threonine kinase 1): pontocerebellar hypoplasia type 1A (OMIM:607596, 1/2)
- WARS2 (tryptophanyl tRNA synthetase 2, mitochondrial): WARS2-related combined oxidative phosphorylation defect (ORPHA:572798, occasional)
- YIPF5 (Yip1 domain family member 5): microcephaly, epilepsy, and diabetes syndrome 2 (OMIM:619278, 1/4)
- YY1 (YY1 transcription factor): Gabriele de Vries syndrome (OMIM:617557, 1/10)
- ZEB2 (zinc finger E-box binding homeobox 2): Mowat-Wilson syndrome due to a ZEB2 point mutation (ORPHA:261552, frequent); Mowat-Wilson syndrome due to monosomy 2q22 (ORPHA:261537, frequent)
- ZIC1 (Zic family zinc finger 1): craniosynostosis 6 (OMIM:616602, 2/9); structural brain anomalies with impaired intellectual development and craniosynostosis (OMIM:618736, 2/9)
- ZIC2 (Zic family zinc finger 2): holoprosencephaly 5 (OMIM:609637, 1/1)
- ZRSR2 (zinc finger CCCH-type, RNA binding motif and serine/arginine rich 2): orofaciodigital syndrome 21 (OMIM:301132, 1/1)

Phenotype: Lateral ventricle dilatation
Identifier: HP:0006956
Synonyms: Dilatation of lateral cerebral ventricles; Dilation of lateral ventricles; Enlarged lateral ventricles
Parent terms: is a Ventriculomegaly; is a Abnormal lateral ventricle morphology
